# polyadenylation-dependent ncRNA catabolic process

Organism: Aspergillus nidulans FGSC A4
Source: Gene Ontology annotations
Aspect: biological process
Evidence codes: IBA biological aspect of ancestor

The chemical reactions and pathways resulting in the breakdown of a noncoding RNA (ncRNA) molecule, initiated by the enzymatic addition of a sequence of adenylyl residues (polyadenylation) at the 3' end the target ncRNA.

Genes annotated directly (2):
- ANIA_03442 (uncharacterized protein): involved in, IBA
- ANIA_05694 (protein cutB): involved in, IBA

Identifier: GO:0043634
Parent terms: is a polyadenylation-dependent RNA catabolic process
